GO term: photoreceptor proximal connecting cilium
Species: Mus musculus
Database: Gene Ontology annotations
Description: The proximal region of the photoreceptor connecting cilium is similar to the transition zone of unspecialized primary cilia and houses several major transition zone complexes, including NPHP, MKS, and RPGR.
Identifier: GO:0120205
Parent terms: is a cellular anatomical structure; part of photoreceptor connecting cilium
Aspect: cellular component
Evidence codes: IDA direct assay

Genes annotated directly (1):
- Cep290 (centrosomal protein 290): located in, IDA (part of retina) PMID:29899041
